Organism: Homo sapiens
Source: miEAA, miRBase Cluster precursor

microRNAs (2):
hsa-mir-5581, hsa-mir-6732

microRNA set: chr1 37480230 37500994
